Organism: Xenopus tropicalis
Source: Gene Ontology annotations
Aspect: biological process
Evidence codes: IBA biological aspect of ancestor; IEA electronic annotation; ISS sequence or structural similarity

Genes annotated directly (1):
- dvl2 (dishevelled segment polarity protein 2): acts upstream of or within, ISS

Genes annotated directly: acts upstream of or within, IEA | involved in, IBA (7):
efna3 efna2 efna4 efna1 efnb2 efnb1 efna5

Genes annotated directly: involved in, IBA (20):
anks1a, chn1, efnb3, epha2, epha3, epha4, epha5, epha6, epha7, epha8, ephb1, ephb2, ephb3, ephb4, LOC100488704, LOC100494929, LOC108645842, MGC86483, nck1, nck2

GO term: ephrin receptor signaling pathway
The series of molecular signals initiated by ephrin binding to its receptor, and ending with the regulation of a downstream cellular process, e.g. transcription.
Identifier: GO:0048013
Synonyms: Eph receptor signaling pathway; Eph receptor signalling pathway
Parent terms: is a cell surface receptor protein tyrosine kinase signaling pathway
